Relations of Homo sapiens ZCCHC24 in curated interaction databases, through Pathway Commons

ZCCHC24 interacts with PUM1 (BioGRID) [PMID 29395067]; RBM47 (BioGRID) [PMID 29395067]; RC3H1 (BioGRID) [PMID 30209976]; SOX2 (BioGRID) [PMID 34732716]; TRIM25 (BioGRID) [PMID 29117863]; VIRMA (BioGRID) [PMID 29507755]; VKORC1 (BioGRID) [PMID 21103663].